Organism: Homo sapiens
Source: Gene Ontology annotations
Aspect: biological process
Evidence codes: IEA electronic annotation; ISS sequence or structural similarity

Genes annotated directly (5):
- CLEC7A (C-type lectin domain containing 7A): involved in, ISS (has input TNF; part of response to yeast); ISS (has input IL6; part of response to yeast); ISS (has input IL10; part of response to yeast); ISS (has input IL2; part of response to yeast); 1 more
- KIT (KIT proto-oncogene, receptor tyrosine kinase): involved in, ISS; IEA
- NOD2 (nucleotide binding oligomerization domain containing 2): involved in, IEA
- PLCG2 (phospholipase C gamma 2): involved in, ISS (part of cellular response to lectin; has input TNF); ISS (part of cellular response to lectin; has input IL6); ISS (part of cellular response to lectin; has input IL10); ISS (part of cellular response to lectin; has input IL2); 2 more
- SCIMP (SLP adaptor and CSK interacting membrane protein): involved in, ISS; IEA

Further genes annotated to more specific terms (6):
DDX1, DDX21, DHX36, MAVS, RIGI, TICAM1

GO term: positive regulation of dendritic cell cytokine production
Any process that activates or increases the frequency, rate, or extent of dendritic cell cytokine production.
Identifier: GO:0002732
Synonyms: up regulation of dendritic cell cytokine production; up-regulation of dendritic cell cytokine production; upregulation of dendritic cell cytokine production
Parent terms: is a positive regulation of leukocyte mediated immunity; is a positive regulation of cytokine production involved in immune response; is a regulation of dendritic cell cytokine production
Regulates: positively regulates dendritic cell cytokine production
Child terms with annotated genes: positive regulation of myeloid dendritic cell cytokine production (6)
